HP_ANTERIOR_OPEN_BITE_MALOCCLUSION
Homo sapiens, MSigDB 2026.2.Hs, Human Phenotype Ontology

Anterior open-bite malocclusion. Anterior open bite is a malocclusion characterized by a gap between the anterior teeth (incisors), that is, by a deficiency in the normal vertical overlap between antagonist incisal edges when the posterior teeth are in occlusion. [https://orcid.org/0000-0002-9338-3017, PMID:27615261]

Exact source: HP:0009102

Members (15):
KCNH1 KCNN3 GPR68 BMP2 FAM20A SACK1H ITGB6 MMP20 KLK4 DSPP RELT ATP6V1B2 ENAM GNAI3 AMELX
